Protein kinase AMP-activated non-catalytic subunit gamma family (PRKAG)
Homo sapiens, HGNC gene groups

Adenosine monophosphate (AMP)-activated protein kinase (AMPK) is a heterotrimeric alpha/beta/gamma subunit complex that functions as a central regulator of energy homeostasis. Three isoforms of the non-catalytic gamma subunit are encoded by PRKAG1, PRKAG2 and PRKAG3. The three alternative gamma subunits consist of N-termini of different lengths, followed by a conserved adenine nucleotide-binding domain that contains four cystathione beta-synthetase (CBS) AMP/ADP/ATP binding sites. CBS1, 3, and 4 are functional, whereas in CBS2, the ribose-binding Asp residue is replaced by an Arg, and no nucleotide binding has been observed for CBS2 in heterotrimer structures. References: PMID:30423971.

Identifier: HGNC group 3611
Parent terms: subgroup of Protein kinase AMP-activated subunits

Members (3):
- PRKAG2 (protein kinase AMP-activated non-catalytic subunit gamma 2)
- PRKAG1 (protein kinase AMP-activated non-catalytic subunit gamma 1)
- PRKAG3 (protein kinase AMP-activated non-catalytic subunit gamma 3)
